L-proline biosynthetic process
Canis lupus familiaris, Gene Ontology annotations

The chemical reactions and pathways resulting in the formation of L-proline, an L-enantiomer of a chiral, cyclic, nonessential alpha-amino acid found in peptide linkage in proteins.

Identifier: GO:0055129
Parent terms: is a L-proline metabolic process; is a glutamate family amino acid biosynthetic process
Aspect: biological process
Evidence codes: IBA biological aspect of ancestor; IEA electronic annotation

Genes annotated directly (2):
- NOXRED1 (NADP dependent oxidoreductase domain containing 1): involved in, IBA; IEA
- PYCR3 (pyrroline-5-carboxylate reductase 3): involved in, IEA; IBA

Genes annotated directly: involved in, IEA (5):
LOC119868948, ALDH18A1, PYCR2, OAT, PYCR1
